# panuveitis

Organism: Xenopus laevis
Source: Alliance of Genome Resources disease annotations
Evidence codes: IEA electronic annotation

An uveitis that is characterized by inflammation of all layers of the uvea (middle layer) of the eye, which includes the iris, ciliary body, and choroid.

Associated genes (4):
- cfh.L (complement factor H L homeolog): implicated via orthology, IEA based on CFH (Hsa)
- cfh.S (complement factor H S homeolog): implicated via orthology, IEA based on CFH (Hsa)
- il10.L (interleukin 10 L homeolog): implicated via orthology, IEA based on IL10 (Hsa)
- il10.S (interleukin 10 S homeolog): implicated via orthology, IEA based on IL10 (Hsa)

Further genes annotated to more specific terms (87):
- cfb.L (complement factor B L homeolog)
- ifng.L (interferon gamma L homeolog)
- cd40lg.S (CD40 ligand (TNF superfamily, member 5, hyper-IgM syndrome) S homeolog)
- tlr2.L (toll like receptor 2 L homeolog)
- il21r.L (interleukin 21 receptor L homeolog)
- cyp1a1.L (cytochrome P450 family 1 subfamily A member 1 L homeolog)
- col2a1.L (collagen, type II, alpha 1 L homeolog)
- fut2.S (fucosyltransferase 2 (H blood group) S homeolog)
- il1b.L (interleukin 1 beta L homeolog)
- cxcl8a.L (C-X-C motif chemokine ligand 8a gene 1 L homeolog)
- adipoq.L (adiponectin, C1Q and collagen domain containing L homeolog)
- tgfb1.S (transforming growth factor beta 1 S homeolog)
- irf8.S (interferon regulatory factor 8 S homeolog)
- nos3.L (nitric oxide synthase 3 L homeolog)
- crp.2.L (C-reactive protein, pentraxin-related, gene 2 L homeolog)
- cfb.S (complement factor B S homeolog)
- vegfa.L (vascular endothelial growth factor A L homeolog)
- vim.S (vimentin S homeolog)
- edn1.L (endothelin 1 L homeolog)
- c3.S (complement C3 S homeolog)
- c2.L (complement C2 L homeolog)
- edn1.S (endothelin 1 S homeolog)
- dhcr7.L (7-dehydrocholesterol reductase L homeolog)
- crp.4.L (C-reactive protein, pentraxin-related, gene 4 L homeolog)
- cpb2.S (carboxypeptidase B2 S homeolog)
- vim.2.L (vimentin, gene 2 L homeolog)
- mmp9.2.L (matrix metallopeptidase 9 gene 2 L homeolog)
- vdr.S (vitamin D receptor S homeolog)
- il1b.S (interleukin 1 beta S homeolog)
- f5.L (coagulation factor V (proaccelerin, labile factor) L homeolog)
- cat.L (catalase, gene 1 L homeolog)
- stat4.L (signal transducer and activator of transcription 4 L homeolog)
- cyp1a1.S (cytochrome P450 family 1 subfamily A member 1 S homeolog)
- vdr.L (vitamin D receptor L homeolog)
- proz.L (protein Z, vitamin K-dependent plasma glycoprotein L homeolog)
- mmp2.S (matrix metallopeptidase 2 S homeolog)
- tnfrsf1a.S (TNF receptor superfamily member 1A S homeolog)
- serpine1.L (serpin peptidase inhibitor, clade E (nexin, plasminogen activator inhibitor type 1), member 1 L homeolog)
- mbl2.L (mannose binding lectin 2 L homeolog)
- mmp9.S (matrix metallopeptidase 9 gene 1 S homeolog)
- itga2.L (integrin subunit alpha 2 L homeolog)
- ctla4.S (cytotoxic T-lymphocyte associated protein 4 S homeolog)
- c3.L (complement C3 L homeolog)
- serpine1.S (serpin peptidase inhibitor, clade E (nexin, plasminogen activator inhibitor type 1), member 1 S homeolog)
- col2a1.S (collagen, type II, alpha 1 S homeolog)
- tnf.S (tumor necrosis factor S homeolog)
- slc11a1.L (solute carrier family 11 member 1 L homeolog)
- crp.L (C-reactive protein, pentraxin-related L homeolog)
- ccr2.L (chemokine (C-C motif) receptor 2 L homeolog)
- stat3.L (signal transducer and activator of transcription 3 gene 1 L homeolog)
- ctla4.L (cytotoxic T-lymphocyte associated protein 4 L homeolog)
- dhcr7.S (7-dehydrocholesterol reductase S homeolog)
- cxcl8a.S (C-X-C motif chemokine ligand 8a gene 1 S homeolog)
- crp.2.S (C-reactive protein, pentraxin-related, gene 2 S homeolog)
- il21r.S (interleukin 21 receptor S homeolog)
- il18.L (interleukin 18 gene 1 L homeolog)
- cat.3.L (catalase, gene 3 L homeolog)
- hmox1.L (heme oxygenase 1 L homeolog)
- tnfrsf1a.L (TNF receptor superfamily member 1A L homeolog)
- fas.S (Fas cell surface death receptor S homeolog)
- sod1.S (superoxide dismutase 1 S homeolog)
- ace.L (angiotensin I converting enzyme L homeolog)
- cat.2.S (catalase, gene 2 S homeolog)
- tnf.L (tumor necrosis factor L homeolog)
- il18.S (interleukin 18 gene 1 S homeolog)
- mmp9.2.S (matrix metallopeptidase 9 gene 2 S homeolog)
- il6.S (interleukin 6 S homeolog)
- ccr2.S (chemokine (C-C motif) receptor 2 S homeolog)
- vwf.L (von Willebrand factor L homeolog)
- tlr3.L (toll like receptor 3 L homeolog)
- ikbkg.L (inhibitor of nuclear factor kappa B kinase subunit gamma L homeolog)
- il6.L (interleukin 6 L homeolog)
- vim.L (vimentin L homeolog)
- ifng.S (interferon gamma S homeolog)
- irf8.L (interferon regulatory factor 8 L homeolog)
- cat.3.S (catalase, gene 3 S homeolog)
- cat.2.L (catalase, gene 2 L homeolog)
- tlr2.S (toll like receptor 2 S homeolog)
- vegfa.S (vascular endothelial growth factor A S homeolog)
- cpb2.L (carboxypeptidase B2 L homeolog)
- sod1.L (superoxide dismutase 1 L homeolog)
- fut2.L (fucosyltransferase 2 (H blood group) L homeolog)
- cd40lg.L (CD40 ligand (TNF superfamily, member 5, hyper-IgM syndrome) L homeolog)
- hmox1.S (heme oxygenase 1 S homeolog)
- tgfb1.L (transforming growth factor beta 1 L homeolog)
- adipoq.S (adiponectin, C1Q and collagen domain containing S homeolog)
- ptpn22.L (protein tyrosine phosphatase non-receptor type 22 L homeolog)

Identifier: DOID:12030
Synonyms: diffuse uveitis
Parent terms: is a uveitis
Child terms with annotated genes: posterior uveitis (14); anterior uveitis (85)
